Organism: Homo sapiens
Source: Harmonizome dataset DisGeNET Gene-Disease Associations
Set type: disease
Association: gene-disease associations curated from genetic association studies
Measurement: genetic association by data aggregation from genome-wide association and other genetic association studies

Genes (9):
- RYR1 (ryanodine receptor 1)
- PTPN11 (protein tyrosine phosphatase non-receptor type 11)
- TPM2 (tropomyosin 2)
- MYH3 (myosin heavy chain 3)
- CHRNG (cholinergic receptor nicotinic gamma subunit)
- IRF6 (interferon regulatory factor 6)
- GBE1 (1,4-alpha-glucan branching enzyme 1)
- RAPSN (receptor associated protein of the synapse)
- ACHE (acetylcholinesterase (Yt blood group))

Gene set: Multiple Pterygium Syndrome
Link: https://www.disgenet.org/browser/0/1/0/C0265261
